# PRDM5 (PR/SET domain 5)

Organism: Homo sapiens
Source: ChEA3 tissue library, hematopoietic
Content: genes co-expressed with the factor in samples of this tissue

Co-expressed genes (300):
RAD9B, FAM166AP6, GPR137C, ZNF37BP, FCRL5, OR7E22P, CSTPP1, ZNF26, RHBDL2, PPP1R26P2, POU5F2, CCDC122, SRARP, PGBD4P2, RP11-424I3.1, RP11-983C2.1, RP11-47G4.1, RP1-85D24.4, RP11-529P9.1, CTD-3020H12.3, SLCO1B1, RP11-358N4.5, RP11-529A4.9, OR7E97P, RP11-646E18.3,
AC005176.3, IL25, TRAV11, AL050303.11, OR4D6, HPRT1P3, UBTFL2, F11, CTA-85E5.7, PHB2P1, MKRN6P, RP11-164A6.1, CKBP1, RIMS1, IFNL4P1, RP3-407E4.3, OR4A9P, SNURFL, ACTN4P2, OR4Q3, FMO2, CTD-2144E22.11, RP11-69H7.4, AC016908.1, IFNL3,
SSU72L2, KDELR3, GTF2IP7, SYNPR, SNX33P1, CLEC4GP1, RP11-339A11.1, MTND1P30, OOEP, OR11H5P, RP1-69B13.2, KRT18P11, MTATP6P17, COMMD4, INTU, LARGE1, SLC22A2, MAS1LP2, POU4F3, RP5-1136G13.1, GTF2H2B, RP11-109E12.4, PEX11A, CASP8, TIGD1,
LCN15, RP11-510P12.1, AC112229.6, RP11-530I17.2, AL360294.1, RP11-640M9.4, PGBD4, EIF3EP2, RP11-91K8.4, OR6Y1, SERPINA10, CLN5, ADAM32, CDC14C, TMEM212, TRIM60, RP11-692E14.1, RCC2P8, MOG, RPL29P25, OR11H6, RP11-46D6.4, SPANXN5, INTS6P1, SPRED3,
RP11-50I19.1, H3P26, PXYLP1, RP11-768G3.1, ZBTB46, PATE4, BNIP3P4, BMP6P1, MAEL, APBA3, AP002962.1, SLC25A16, SLC9A4, GSTA2, SCNN1G, FBXO44, IFNWP18, PRKY, DENND2C, RYR3, PDZRN3, RP11-529A4.16, PDE6A, RP11-110F24.1, USP9YP15,
MGAT4C, VN1R3, IGFL3, DEFB135, C6, RP11-134C1.1, TPD52L1, RP11-578F21.3, KCNE4, AC073143.1, RP11-98L5.5, AC006153.3, MTCO1P54, CEACAM20, SLC35F4, ADAM20P2, RP11-500G9.1, RASEF, RP11-15D14.1, RP4-725K1.1, RP11-326K13.2, CTD-2367A17.1, GRXCR1, OR5T2, TMEM61,
OR7A15P, TNRC18P2, OR6C76, OR14J1, RP11-196G18.1, RP11-511B23.4, ODF2L, LRRC57, SYT5, IFNA16, TNRC18P3, SPATA31E2P, EI24P1, WFDC5, RP11-730A19.5, VTI1BP2, SCN3B, RP11-160C18.5, KRT31, ATP8B5P, USP9YP36, GRM7, RP11-169L17.3, BCAS3, DEFB134,
RFX1, GSTA5, VN1R46P, SPP2, FAM231A, RP11-550A18.1, OPHN1, TRIM60P15, RP11-93O14.1, RPS17P15, ZNF554, R3HDML, RP11-713P14.1, IYD, AC002519.6, TEX9, IHH, TPK1, SLFN12L, PKD1L2, ROBO1, PPP1R13L, USP12PX, KLF8, FBLIM1,
GPR37L1, MIPOL1, IGBP1P4, SLC35E3, NUP58P1, MYOG, RP11-68E19.1, ITIH5, OR11L1, POLE2, TRMT9B, KSR2, TRBV12-5, TRIM49D2, CTD-2318O12.1, KRT32, AP4S1, RPS6P23, SLC36A3, SPATA9, VGLL2, ZFAND6P1, C1DP3, AC010980.2, CEP43,
AC130709.1, ARF4P4, FOXD4L4, BMPR1A, BRIP1, FBXO48, HMCN2, TMEM182, SYTL2, RP1-34L19.1, TSLIG3C, HOXB13, RP11-455G16.1, P2RX3, FITM2, KYNU, USP17L21, PEX26, AC018696.4, CH17-333M13.2, AC005086.3, MYORG, AC007326.9, ZNF383, KNG1,
RP11-478B9.3, RP5-1063M23.3, RP11-285M22.2, LIPG, PDCD6IPP2, RAET1L, AKAP4, C6orf132, UGGT2, ZNF708, RP11-256G5.1, OR10R1P, RP11-286N22.8, RP11-111M22.2, OR5AN2P, CCDC125, FGF13, ZNF480, CCDC159, SSTR2, QRSL1P1, TMEM236, CNN1, NME7, RMDN1,
ANKRD30B, RP11-515E23.1, ARK2C, TLN2, MYLK3, LINC03042, RGS8, GTSE1, HAMP, TMT1AP1, AC025335.1, C12orf60, CP, CTB-52I2.4, RAB11FIP4, SRD5A1, FAM114A1, IZUMO2, RP11-114M1.3, SLC30A4, H6PD, FUT2, SPATA6L, MTRF1LP1, ADGRF1
